Disease: PARTINGTON X-LINKED MENTAL RETARDATION SYNDROME
Species: Homo sapiens
Database: DisGeNET, curated associations
UMLS: C0796250
Class: Disease or Syndrome

Associated genes (8):
- ARX (aristaless related homeobox): score 0.74; CTD, GENOMICS_ENGLAND, ORPHANET; 2 papers
- GRIA3 (glutamate ionotropic receptor AMPA type subunit 3): score 0.30; CLINGEN; 6 papers
- PAK3 (p21 (RAC1) activated kinase 3): score 0.30; CLINGEN; 12 papers
- POLA1 (DNA polymerase alpha 1, catalytic subunit): score 0.30; ORPHANET; 1 papers
- RPL10 (ribosomal protein L10): score 0.30; CLINGEN; 6 papers
- KDM5C (lysine demethylase 5C): score 0.30; CLINGEN; 3 papers
- CASK (calcium/calmodulin dependent serine protein kinase): score 0.30; CLINGEN; 8 papers
- BRWD3 (bromodomain and WD repeat domain containing 3): score 0.30; CLINGEN; 4 papers
